Disease: spermatogenic failure 103
Species: Mus musculus
Database: Alliance of Genome Resources disease annotations
Description: A spermatogenic failure that is characterized by male infertility due to nonobstructive azoospermia resulting from meiotic arrest and that has material basis in homozygous or compound heterozygous mutation in the MEI1 gene on chromosome 22q13.
Identifier: DOID:0081470
Parent terms: is a autosomal dominant disease; is a spermatogenic failure
Evidence codes: IEA electronic annotation

Associated genes (1):
- Mei1 (meiotic double-stranded break formation protein 1): implicated via orthology, IEA based on MEI1 (Hsa)
